Organism: Candida albicans SC5314
Source: Gene Ontology annotations
Aspect: cellular component
Evidence codes: IBA biological aspect of ancestor

Genes annotated directly (2):
- CSM3 (Csm3p): part of, IBA
- YBL053 (Ybl053p): part of, IBA

GO term: replication fork protection complex
A heterotrimeric replication-pausing complex conserved in eukaryotes and associated with the replication fork; the complex stabilizes stalled replication forks and is thought to be involved in coordinating leading- and lagging-strand synthesis and in replication checkpoint signaling. Required for maximal fork speed both in vivo and in vitro.
Identifier: GO:0031298
Synonyms: fork pausing complex; FPC
Parent terms: is a nuclear protein-containing complex; part of nuclear replication fork
